Organism: Homo sapiens
Source: Harmonizome dataset PFOCR Pathway Figure Associations 2024
Set type: pathway
Association: protein-pathway associations extracted from figures in published literature
Measurement: association by literature curation

Genes (13):
- HDAC1 (histone deacetylase 1)
- HDAC3 (histone deacetylase 3)
- HDAC11 (histone deacetylase 11)
- HDAC2 (histone deacetylase 2)
- FOXO1 (forkhead box O1)
- HDAC5 (histone deacetylase 5)
- SIRT1 (sirtuin 1)
- ATG5 (autophagy related 5)
- MTOR (mechanistic target of rapamycin kinase)
- HDAC6 (histone deacetylase 6)
- ATG7 (autophagy related 7)
- HDAC7 (histone deacetylase 7)
- BECN1 (beclin 1)

Gene set: PMC10313199__F3
Advances in epigenetic modifications of autophagic process in pulmonary hypertension (Pathway Figure Optical Character Recognition, )
Study: PMC10313199
Link: https://pfocr.wikipathways.org/figures/PMC10313199__F3.html
